# HSF2 (heat shock transcription factor 2)

Organism: Homo sapiens
Source: ChEA3 tissue library, retina
Content: genes co-expressed with the factor in samples of this tissue

Co-expressed genes (300):
TADA1, IQCB1, CNOT7, TMEM170B, YEATS4, THAP9, USPL1, ZNF138, CETN3, MACO1, OSGEPL1, NT5C3A, ZNF197, MATR3, SMARCA5, ZCCHC10, PRKRA, YAE1, ZNF10, ZBTB26, ZSCAN12, METTL14, ODR4, CDKN2AIP, AASDHPPT,
SRPK2, CASD1, ARL5B, CCNT2, PDIK1L, ANKRD49, ZHX1, PMS1, UBE2V2, SPAST, MATCAP2, MRPS31, SNAPC3, CCDC112, MED4, ZNF502, ZBTB18, SMIM13, ZNF22, CD207, ZBED8L, CCT6A2P, ZNF721, PCDHA3, DNAJC12,
MAP4K3, WDCP, SIRT1, FAM184A, NKAPD1, AASDH, LONRF1, TOP2B, ORMDL1, DDHD2, GPBP1, KLHL23, GLCCI1, BEND5, SMC3, ZSCAN26, STRADB, THUMPD2, PLCL2, SAMTOR, GKAP1, ZMYM2, C9orf72, RNF38, FZD3,
CEP15, SLC16A9, ZNF143, RBM8A, DYRK2, SVBP, ZNF512, ING3, RBAK, TTC32, ZNF322, CEP85L, CRBN, ZBED8, EIF4A2, PTBP2, MIER3, ZMYM5, RAB28, ELMOD2, JMY, PIGF, REV1, LCA5, VCPKMT,
FASTKD1, MTF2, KMT5B, ANKRD46, SMARCAD1, WDR35, PCDHA11, RBBP4, MIOS, ZSCAN9, RLF, RP11-213G2.3, ZSCAN16, RSBN1, AKT3, FOXG1, GDAP1, ZNF189, CCDC82, BTAF1, KANSL2, AUH, H3-3A, MED7, HNRNPLL,
ZNF879, NUP133, MLLT10, LZTFL1, TSLIG2, NCBP2, IKZF5, CEP290, YTHDC1, POLR2B, MAPK8, EFCAB7, LYSMD1, ATP8A1, NR1D2, ARMC8, PPP2R3C, GPR62, ZFP37, PLEKHA8, NDUFAF7, NFYB, ZNG1B, DHX36, STXBP5L,
UBA5, BCLAF1, ZNF25, TRIM24, ZNF184, AZIN1, RCOR3, LZIC, CDK8, CCT6A3P, SLC36A4, DCLRE1A, PHF10, CCNJ, WDR48, DHX9, RAD21, ARB2A, ZNF214, RFXAP, LARP1B, RAMAC, STAU2, FBXO45, TATDN3,
SRSF12, EPC2, RCHY1, CNTN1, COG3, CBX3, SECISBP2, ZBED11, ZDHHC17, PCDHA2, NUP54, RP4-635E18.9, ZNF510, SF3B1, UBE2D1, ROBO2, TRAPPC13, SEMA6D, PRIMPOL, RCBTB1, NFXL1, PPIEL, TSTD2, FAN1, SCRN3,
SREK1IP1, PRKAR2B, AC125232.1, RP11-168A11.4, RASA4CP, MRPL50, RNF2, FSD1L, SRP9, EXOC5, PBRM1, CCDC181, CTDSPL2, RP4-777O23.3, NAA16, U2SURP, VPS45, LRRC40, DACH1, PIBF1, MEAF6, FUBP1, RANBP6, GNPDA2, N4BP2,
CNTRL, LAMTOR3, ARL14EP, CAMSAP2, ZNF354A, PRPF39, CAND1, DHX15, ZNF33B, PRKAB2, ATF2, RBM27, ZBTB39, C11orf58, DCP1A, CRACD, PPP4R3B, EML1, GTF2B, SHLD3, PELI1, ANKRD18EP, UBE2K, PURG, ZNF518A,
INTS10, KBTBD2, PPP4R3A, KDM3A, PRP4K, CLEC4F, ACP1, DARS1, ZNF518B, RP3-403A15.5, CWC22, RAB11FIP2, MBD4, RAB39A, EPM2AIP1, ZNF12, PPM1L, KDM5B, KLHDC2, NSD3, RP11-155G14.5, PCDHA1, CLXN, SCARB2, SRSF10,
DNAJC8P1, TAF11, HNRNPK, RFX3, ZNF669, SLC25A36, REM2, PPP4R2, MARK1, PPIG, ZNF84, ZBED5, INTS8, PUM2, ZKSCAN7, NSUN6, FIGLA, RNF146, ZNF678, BRMS1L, CREB3L4, XRCC5, KIAA0408, STOX2, ZNF251
